LRRK1 (leucine rich repeat kinase 1)
Homo sapiens, PTMsigDB

Category: kinase substrate sites curated by PhosphoSitePlus

Substrates and sites (2):
- CDK5RAP2 (CDK5 regulatory subunit associated protein 2): T102; S140
- CLIP1 (CAP-Gly domain containing linker protein 1): T36; S1225; T191; T13; S1318; T1384; T1099; T459; S1190; S1188; T27
